increased muscle relaxation
Mus musculus, Mouse Genome Informatics, Mammalian Phenotype annotations of single-gene genotypes

greater than the normal ability of the muscle to lengthen following contractions or increase in the ability of the muscle to lengthen following contractions

Identifier: MP:0004037
Parent terms: is a abnormal muscle relaxation
Child terms with annotated genes: increased cardiac muscle relaxation (1)

Genes whose perturbation gives this phenotype (4):
- Rxrg (retinoid X receptor gamma): Rxrg<tm1Ysa>/Rxrg<tm1Ysa> PMID:10336693
- Olr1 (oxidized low density lipoprotein (lectin-like) receptor 1): Olr1<tm1Meht>/Olr1<tm1Meht> PMID:17478727
- Kcnma1 (potassium large conductance calcium-activated channel, subfamily M, alpha member 1): Kcnma1<tm1Ruth>/Kcnma1<tm1Ruth> PMID:19220851
- Scn4a (sodium channel, voltage-gated, type IV, alpha): Scn4a<tm1Ljh>/Scn4a<+> PMID:18317596; Scn4a<tm1.1Ljh>/Scn4a<+> PMID:18317596

Further genes annotated to more specific terms (1):
- Kcne4 (potassium voltage-gated channel, Isk-related subfamily, gene 4)
